epithelial cell differentiation
Xenopus tropicalis, Gene Ontology annotations

The process in which a relatively unspecialized cell acquires specialized features of an epithelial cell, any of the cells making up an epithelium.

Identifier: GO:0030855
Parent terms: is a cell differentiation; part of epithelium development
Child terms with annotated genes: epithelial cell development (18); columnar/cuboidal epithelial cell differentiation (6); epidermal cell differentiation (36); polarized epithelial cell differentiation (1); epithelial cell differentiation involved in kidney development (4); enteroendocrine cell differentiation (4); endothelial cell differentiation (9); Sertoli cell differentiation (1); mesenchymal to epithelial transition (1); lens fiber cell differentiation (3); hepatocyte differentiation (3)
Aspect: biological process
Evidence codes: IBA biological aspect of ancestor; IEA electronic annotation; ISS sequence or structural similarity

Genes annotated directly (2):
- tcf21 (transcription factor 21): acts upstream of or within, ISS
- dll3 (delta like canonical Notch ligand 3): acts upstream of or within, IEA

Genes annotated directly: involved in, IBA (26):
- dchs2 (dachsous cadherin-related 2)
- dlx3 (distal-less homeobox 3)
- gata6 (GATA binding protein 6)
- krt12 (keratin 12, gene 1)
- krt12.2 (keratin 12, gene 2)
- krt12.3 (keratin 12, gene 3)
- krt12.4 (Keratin 12, gene 4)
- krt12.5 (keratin 12, gene 5)
- krt15 (keratin 15, gene 1)
- krt15.2 (keratin 15, type I gene 2)
- krt17 (keratin 17)
- krt20 (keratin 20)
- krt23 (keratin 23)
- krt24 (keratin 24)
- krt34 (keratin 34)
- krt50 (keratin 50)
- krt53 (keratin 53)
- krt54 (keratin 54)
- krt55 (keratin 55)
- krt56 (keratin 56)
- krt57 (keratin 57)
- krt70 (keratin 70)
- krt9 (keratin 9, gene 1)
- krt9.2 (keratin 9, gene 2)
- LOC105945215 (keratin, type I cytoskeletal 15)
- LOC116407951 (keratin-3, type I cytoskeletal 51 kDa-like)

Further genes annotated to more specific terms (71):
- bfsp1 (beaded filament structural protein 1)
- bpil.2 (bactericidal permeability increasing protein like gene 2)
- casp3.2 (caspase 3, gene 2)
- ccno (cyclin O)
- celsr2 (cadherin EGF LAG seven-pass G-type receptor 2)
- cep63 (centrosomal protein 63kDa)
- deup1 (deuterosome assembly protein 1)
- ercc2 (excision repair cross-complementation group 2)
- f11r (F11 receptor)
- grhl2 (grainyhead like transcription factor 2)
- insm1 (insulinoma associated 1)
- jag1 (jagged 1)
- kdf1 (keratinocyte differentiation factor 1)
- kdr (kinase insert domain receptor)
- kdrl (kinase insert domain receptor like)
- krt59 (keratin 59)
- krt61 (keratin 61)
- krt62 (keratin 62)
- krt6b (keratin 6B)
- krt7 (keratin 7)
- krt78 (keratin 78, gene 1)
- krt78.2 (keratin 78, gene 2)
- krt78.3 (keratin 78, gene 3)
- krt78.4 (keratin 78, gene 4)
- krt78.5 (keratin 78, gene 5)
- krt78.6 (keratin 78, gene 6)
- krt78.7 (keratin 78, gene 7)
- krt78.9 (keratin 78, gene 9)
- krt8.2 (keratin 8)
- krt80 (keratin 80, type II)
- LOC105945182 (transcription factor Ovo-like 2)
- LOC105946148 (keratin, type II cytoskeletal I)
- mcidas (multiciliate differentiation and DNA synthesis associated cell cycle protein)
- myo6 (myosin VI)
- myo9a (myosin 9a)
- osr1 (odd-skipped related transcription factor 1)
- ovol1 (ovo like zinc finger 1)
- ovol2 (ovo like zinc finger 2)
- ovol3 (ovo-like zinc finger 3)
- pax6 (paired box 6)
- pax6l (paired box 6 like)
- pck1 (phosphoenolpyruvate carboxykinase 1)
- pck2 (phosphoenolpyruvate carboxykinase 2 (mitochondrial))
- pdx1 (pancreatic and duodenal homeobox 1)
- pdzd7 (PDZ domain containing 7)
- plk4 (polo like kinase 4)
- pof1b (POF1B, actin binding protein)
- ppp1r16b (protein phosphatase 1 regulatory subunit 16B)
- prox1 (prospero homeobox 1)
- ptger3 (prostaglandin E receptor 3)
- ptpro (protein tyrosine phosphatase, receptor type O)
- rilpl1 (Rab interacting lysosomal protein-like 1)
- rilpl2 (Rab interacting lysosomal protein like 2)
- sall1 (spalt-like transcription factor 1)
- sipa1l3 (signal induced proliferation associated 1 like 3)
- spint2 (serine peptidase inhibitor, Kunitz type, 2)
- srgap2 (SLIT-ROBO Rho GTPase activating protein 2)
- tdrd7 (tudor domain containing 7)
- tgm1 (transglutaminase 1)
- tgm3l.2 (transglutaminase 3 like, gene 2)
- tgm3l.7 (transglutaminase 3 like, gene 7)
- tgm6 (transglutaminase 6)
- tjp1 (tight junction protein 1)
- tjp2 (tight junction protein 2)
- tjp3 (tight junction protein 3)
- tmem132e (transmembrane protein 132E)
- trrap (transformation/transcription domain-associated protein)
- ubiad1 (UbiA prenyltransferase domain containing 1)
- ush1c (USH1 protein network component harmonin)
- whrn (whirlin)
- wnt11 (Wnt family member 11)
